Organism: Homo sapiens
Source: Harmonizome dataset PFOCR Pathway Figure Associations 2023
Set type: pathway

Genes (10):
C2, C3, C4B, C6, C7, CD59, CR1, CR2, MASP1, MASP2

Gene set: PMC3091670__F3
Complement pathway (Pathway Figure Optical Character Recognition, )
Study: PMC3091670
Link: https://pfocr.wikipathways.org/figures/PMC3091670__F3.html
